Gene group: Lipins (LPIN)
Species: Homo sapiens
Database: HGNC gene groups
Description: References: PMID:23603613.
Identifier: HGNC group 1043
Parent terms: subgroup of HAD Asp-based non-protein phosphatases; subgroup of Lipid phosphatases

Members (3):
- LPIN1 (lipin 1)
- LPIN2 (lipin 2)
- LPIN3 (lipin 3)
